Myotis blythii: curated Gene Ontology annotations
Source: UniProt-GOA
Evidence codes: ISS sequence or structural similarity

mitochondrial inner membrane (cellular component, GO:0005743)
- MT-CYB (Cytochrome b): located in, ISS
